# adipose tissue development

Organism: Homo sapiens
Source: Harmonizome dataset GO Biological Process Annotations 2023
Set type: biological process
Association: gene-biological process associations from curated gene annotations
Measurement: association by literature curation

The process whose specific outcome is the progression of adipose tissue over time, from its formation to the mature structure. Adipose tissue is specialized tissue that is used to store fat. (Gene Ontology, GO_0060612)

Genes (13):
ARID5B, DGAT2, DYRK1B, LRP5, NAMPT, PGRMC2, RORC, SH3PXD2B, SOX8, SPTLC2, VPS13B, XBP1, ZNF516

Link: http://amigo.geneontology.org/amigo/term/GO_0060612
